Gene list: ppp2r1b
Species: Homo sapiens
Database: Harmonizome dataset GeneRIF Biological Term Annotations
Description: protein phosphatase 2, regulatory subunit A, beta. This gene encodes a constant regulatory subunit of protein phosphatase 2. Protein phosphatase 2 is one of the four major Ser/Thr phosphatases, and it is implicated in the negative control of cell growth and division. It consists of a common heteromeric core enzyme, which is composed of a catalytic subunit and a constant regulatory subunit, that associates with a variety of regulatory subunits. The constant regulatory subunit A serves as a scaffolding molecule to coordinate the assembly of the catalytic subunit and a variable regulatory B subunit. This gene encodes a beta isoform of the constant regulatory subunit A. Mutations in this gene have been associated with some lung and colon cancers. Alternatively spliced transcript variants have been described. [provided by RefSeq, Apr 2010] (NCBI Entrez Gene Database, 5519)
Set type: biological term
Association: gene-biological term associations from literature-supported statements describing functions of genes
Measurement: association by literature curation

Genes (3):
CUL5 NPAT PPP2R1B
